promonocyte, bonemarrow pelvis
Homo sapiens, Human Reference Atlas ASCT+B tables

Located in: Bone marrow
Organ: bonemarrow pelvis

Gene markers (6):
CCR2, S100A4, CST3, CX3CR1, HLA-DRA, S100A6

Protein markers (9):
CD10-, CD117-, CD123lo, CD14-, CD300E, CD34-, CD38+, CD64hi, CLEC12Ahi
